Disease: Megacystis microcolon intestinal hypoperistalsis syndrome
Species: Homo sapiens
Database: DisGeNET, all sources
UMLS: C1608393
Class: Disease or Syndrome

Score 0.3 or more (4):
ACTG2, MYH11, MYLK, LMOD1

Score 0.1 to 0.3 (1):
CHRM3

Score below 0.1, mostly text-mined (4):
ACTB, B2M, MYL9, BHLHE23
